ABHD14A (Homo sapiens): relations recorded in curated interaction databases

ABHD14A interacts with A4GALT (IntAct/BioGRID) [PMID 26186194, 28514442, 33961781]; A4GNT (IntAct/BioGRID) [PMID 28514442, 33961781]; AAAS (BioGRID) [PMID 33961781]; ADGRG5 (IntAct/BioGRID) [PMID 28514442, 33961781]; BZW2 (BioGRID) [PMID 22863883]; CD1E (IntAct/BioGRID) [PMID 28514442, 33961781]; CD63 (BioGRID) [PMID 33961781]; CEACAM21 (IntAct/BioGRID) [PMID 26186194, 28514442, 33961781]; CHRNA4 (BioGRID) [PMID 33961781]; CHRNB2 (BioGRID) [PMID 33961781]; CHRNB4 (BioGRID) [PMID 33961781]; COL1A1 (BioGRID) [PMID 33961781]; CRLF1 (BioGRID) [PMID 33961781]; CRLF2 (BioGRID) [PMID 33961781]; CTSA (BioGRID) [PMID 22863883]; DKKL1 (BioGRID) [PMID 33961781]; ECHS1 (BioGRID) [PMID 22863883]; EIF6 (BioGRID) [PMID 22863883]; F2RL1 (IntAct/BioGRID) [PMID 28298427]; FAM8A1 (BioGRID) [PMID 33961781]; FKRP (BioGRID) [PMID 33961781]; GABRG2 (IntAct/BioGRID) [PMID 28514442, 33961781]; GGT7 (IntAct/BioGRID) [PMID 28514442, 33961781]; GINS3 (BioGRID) [PMID 22863883]; GPR35 (IntAct/BioGRID) [PMID 28298427].
ABHD14A interacts with GSS (BioGRID) [PMID 22863883]; HDAC10 (IntAct/BioGRID) [PMID 28514442, 33961781]; HSPA9 (BioGRID) [PMID 22863883]; HTR3A (IntAct/BioGRID) [PMID 28514442, 33961781]; IL13RA2 (IntAct/BioGRID) [PMID 28514442, 33961781]; KERA (IntAct/BioGRID) [PMID 28514442]; LIPG (IntAct/BioGRID) [PMID 28514442, 33961781]; LLCFC1 (BioGRID) [PMID 33961781]; LMBR1 (BioGRID) [PMID 33961781]; LRP10 (BioGRID) [PMID 33961781]; NDC1 (BioGRID) [PMID 33961781]; NDUFA4 (BioGRID) [PMID 33961781]; NRSN1 (BioGRID) [PMID 33961781]; PAFAH1B2 (BioGRID) [PMID 22863883]; PFAS (BioGRID) [PMID 22863883]; PHKA1 (BioGRID) [PMID 33961781]; PPP5C (BioGRID) [PMID 22863883]; PTCH1 (IntAct/BioGRID) [PMID 28514442]; RAP1GDS1 (BioGRID) [PMID 22863883]; RNF185 (BioGRID) [PMID 33961781]; RUNX1 (IntAct) [PMID 35914814]; RXFP1 (BioGRID) [PMID 33961781]; SCARA3 (IntAct/BioGRID) [PMID 26186194, 28514442, 33961781]; SIDT2 (BioGRID) [PMID 33961781]; SLC39A12 (IntAct/BioGRID) [PMID 28514442, 33961781].
ABHD14A interacts with SLC39A5 (IntAct/BioGRID) [PMID 28514442, 33961781]; SLC3A2 (BioGRID) [PMID 33961781]; SYVN1 (BioGRID) [PMID 33961781]; TBC1D15 (BioGRID) [PMID 33961781]; TCTN2 (IntAct/BioGRID) [PMID 28514442, 33961781]; TMEM259 (BioGRID) [PMID 33961781]; TMEM59 (BioGRID) [PMID 33961781]; TMEM59L (BioGRID) [PMID 33961781]; TRABD (BioGRID) [PMID 33961781]; TRIM32 (BioGRID) [PMID 33961781]; TUBA1A (BioGRID) [PMID 33961781]; UBAC2 (BioGRID) [PMID 33961781]; ZMPSTE24 (BioGRID) [PMID 33961781].